Compound: KARANJIN
Species: Homo sapiens
Database: Probes & Drugs

Targets (14):
- HPGD (15-hydroxyprostaglandin dehydrogenase): biochemical pActivity 4.95
- AMPC: biochemical pActivity 6.15
- KDM4E (lysine demethylase 4E): biochemical pActivity 4.45
- CYP3A4 (cytochrome P450 family 3 subfamily A member 4): biochemical pActivity 5.5
- MAPT (microtubule associated protein tau): biochemical pActivity 5.05
- HSD17B10 (hydroxysteroid 17-beta dehydrogenase 10): biochemical pActivity 4.5
- ALDH1A1 (aldehyde dehydrogenase 1 family member A1): biochemical pActivity 4.45
- CYP2D6 (cytochrome P450 family 2 subfamily D member 6 (gene/pseudogene)): biochemical pActivity 5.0
- MAPK1 (mitogen-activated protein kinase 1): biochemical pActivity 4.4
- TSHR (thyroid stimulating hormone receptor): biochemical pActivity 4.4
- CYP1B1 (cytochrome P450 family 1 subfamily B member 1): biochemical pActivity 5.39; cellular pActivity 7.52
- CYP2C19 (cytochrome P450 family 2 subfamily C member 19): biochemical pActivity 5.4
- CYP1A1 (cytochrome P450 family 1 subfamily A member 1): biochemical pActivity 5.57; cellular pActivity 7.52
- CYP2C9 (cytochrome P450 family 2 subfamily C member 9): biochemical pActivity 6.0
